Organism: Homo sapiens
Source: Harmonizome dataset GO Biological Process Annotations 2015
Set type: biological process

Genes (106):
DDOST, RPN1, SEC61A1, RPS5, RPLP0, RPL22, RPL23, SEC61G, SPCS1, RPL26L1, SEC11C, RPLP1, SPCS3, SRP72, RPL23A, RPL5, RPS3, RPS3A, RPL27A, RPS2, RPS27A, RPS14, SEC62, RPL13A, RPS10,
RPL28, RPS15A, RPL7A, RPL38, SRPRB, RPL7, SSR4, RPL34, RPS12, SRP68, RPL19, RPL27, RPS28, RPL30, RPS18, SSR3, RPL21, RPS6, SEC11A, RPLP2, ARL6IP1, SRPRA, TRAM1, RPL29, UBA52,
RPL13, RPL24, RPL41, RPN2, RPS24, RPS27, SRP19, RPL3, RPL31, RPSA, RPL36, RPL37, SPCS2, RPS16, RPS20, RPL18, RPL3L, RPS15, SSR1, RPS4X, RPL12, RPS4Y1, SRP54, RPL37A, RPL18A,
RPL10A, RPL32, RPL15, RPL35, RPS13, RPS11, RPS9, SEC61B, RPL26, RPS29, RPL6, RPS8, RPS7, RPL35A, RPS25, RPL36A, RPL14, SEC63, RPS21, RPL9, RPL39, RPL11, RPS23, RPL4, SRP9,
RPL8, SSR2, SRP14, RPL10, RPS17, RPS19

Gene list: cotranslational protein targeting to membrane
The targeting of proteins to a membrane that occurs during translation. The transport of most secretory proteins, particularly those with more than 100 amino acids, into the endoplasmic reticulum lumen occurs in this manner, as does the import of some proteins into mitochondria. (Gene Ontology, GO_0006613)
Link: http://amigo.geneontology.org/amigo/term/GO:0006613
